# Layer 6 Glutamatergic Neuron, Intratelencephalon-Projecting 3 CL0000679

Organism: Homo sapiens
Source: Enrichr library Azimuth Cell Types 2021
Set type: marker genes of a cell type
Resource: https://azimuth.hubmapconsortium.org/

Genes (10):
- GAS2L3 (growth arrest specific 2 like 3)
- KCNMB2 (potassium calcium-activated channel subfamily M regulatory beta subunit 2)
- LINC00331 (long independently transcribed non-coding RNA 331)
- NR4A2 (nuclear receptor subfamily 4 group A member 2)
- OLFML2B (olfactomedin like 2B)
- PRLR (prolactin receptor)
- RGS12 (regulator of G protein signaling 12)
- RNF152 (ring finger protein 152)
- SLC24A4 (solute carrier family 24 member 4)
- SMYD1 (SET and MYND domain containing 1)
